Organism: Mus musculus
Source: Alliance of Genome Resources disease annotations
Evidence codes: IEA electronic annotation; TAS traceable author statement

Associated genes (2):
- Dag1 (dystroglycan 1): implicated via orthology, IEA based on DAG1 (Hsa)
- Sgca (sarcoglycan, alpha (dystrophin-associated glycoprotein)): implicated, TAS (Sgca<tm1Kcam>) PMID:9744877; TAS (Sgca<tm2Kcam>) PMID:28797108; TAS (Sgca<tm1Eeng>) PMID:12620894 | implicated via orthology, IEA based on SGCA (Hsa)

Disease: autosomal recessive limb-girdle muscular dystrophy type 2D
An autosomal recessive limb-girdle muscular dystrophy that has material basis in homozygous or compound heterozygous mutation in the alpha-sarcoglycan gene (SGCA) on chromosome 17q.
Identifier: DOID:0110278
Synonyms: adhalinopathies; alpha-sarcoglycanopathies; alpha-sarcoglycanopathy; DMDA2; Duchenne-like autosomal recessive muscular dystrophy type 2; LGMD2D
Parent terms: is a cardiomyopathy; is a autosomal recessive limb-girdle muscular dystrophy; is a Respiration Disorders
